Organism: Homo sapiens
Source: ENCODE eCLIP, as collected in the RBP Gene Set Collection v1.0
Content: genes whose RNA carries reproducible eCLIP peaks of the protein in the named cell line

Bound RNAs (1764):
SMURF2P1, RNF32-DT, SRSF4, BANP, NSMF, PCNP, ADAM10, ZNF706, PRKAR1B, C3, CCDC57, DHRSX, SNAPC3, ACSS3, FBLN1, SNHG22, CPSF7, WIPF2, SPTLC3, ZBTB5, ERI3, DIDO1, SLC17A9, ABCC6, NUP210,
LSM12, CDYL, ABCF2, BTRC, AK3, FOXO3, THOC7, IGF2R, COL27A1, CPE, DAXX, FLVCR2, RASA1, COLGALT1, SERPINB6, TSPAN9, POLA2, CCDC106, IGF2, THAP4, TBL1XR1, ASMTL, AMBP, ABCC3, CA5A,
HNRNPH3, CNOT2, SMYD3, YAP1, RBM14-RBM4, PKD1P6, THUMPD3-AS1, ARHGAP39, PUF60, KCNC3, MLH1, PRR5-ARHGAP8, ATP8B2, IQSEC1, ITSN1, EDF1, NIBAN2, SLC1A5, IPO13, NME4, MTX2, DMAC2, NAXD, PRAG1, GALE,
ASGR2, TMEM45B, FOXP4-AS1, XYLB, MED22, ABL2, PSMC5, TBC1D4, USP12, DLGAP4-AS1, ZKSCAN2-DT, RARRES2, FOXA3, ATG4B, ZNF384, NCOR2, C22orf39, MAP2K7, ZNF44, ZNF707, MED24, RACK1, CORO1C, THOP1, LRRC3,
MSMO1, ZMYND8, ZFHX3, TRIM41, GOLGA7, HNRNPA2B1, RHBDF2, DCAF6, BCAM, DOK6, CLUH, NACC1, DMPK, HECTD1, AGPAT1, PRDM10, COL18A1, FDXR, ADGRD1, SLC25A39, GGA2, QTGAL, KLHL14, CHFR, AFAP1,
DCUN1D4, RBPJ, PIM1, PRPF6, FANCL, GATAD1, ASXL1, MGRN1, CARD10, PIK3CB, GPI, ZFAND3, TRIM71, AKAP11, SIK3, NXN, SPINDOC, WDR27, MRPL28, GNAZ, ARID1B, AMD1, BNIP3L, DGAT1, LAPTM4A,
NOL10, VPS13A, WDR1, PARD6G-AS1, TMC6, SENP6, TCF20, HNRNPH1, YWHAG, TRAF7, POFUT2, MTG1, XRN2, FN1, STK24, HSPA12A, LUC7L2, SERGEF, PTPRN2, TRIM8, NIPSNAP1, MXI1, TNFSF14, KBTBD2, DLGAP4,
RBAK-RBAKDN, ZZZ3, AGRN, ASPSCR1, HCG18, RAB43, CNOT7, TSNARE1, CRELD1, AKT2, ZNF367, MBD1, ARRB1, NEAT1, CHASERR, OGFOD3, BTF3, FBXO31, KIFC2, TXN, PDE9A, NGEF, ERMARD, PEPD, PLCXD1,
TNK2, LRP5, ADARB1, GET4, TUBB3, BCL2L2-PABPN1, NPAS2, KCTD9, EFHC1, SLC7A5, COQ8A, NINL, LRPAP1, CCNG2, ACTN4, WNT3, DUXAP9, DYNLL2, AP2A2, SORBS3, EIF4A1, DCUN1D2, TBL1X, NUFIP2, ARFRP1,
PICALM, PTP4A3, CSNK1G3, CEP170B, MCF2L, LIG4, UNKL, KLF10, PISD, ADNP2, MTCL2, ATF4, PIAS4, ELF2, TAF15, ST20-MTHFS, ERRFI1, HSPG2, NT5C1B-RDH14, NFAT5, PTOV1, MGAT5, LSS, STXBP2, DLEU2,
SCAF1, RBM33, AHCYL2, ANXA6, ATP11C, ITGA9-AS1, GAPDH, PGAM5, TRIO, MAP3K1, PABPN1, EHMT2, STC2, RBAK, NCOA2, CRK, SLC2A8, MIB2, DEF8, NUP50, BABAM2, HNRNPK, RAVER1, TM4SF19-DYNLT2B, RTKN,
KANSL3, PUS1, NHSL1, DUS1L, FBXL3, MLLT10, TAB2, TBC1D8, AHDC1, RRBP1, TPD52L2, AGAP1, UBALD1, ENSA, CERS2, GYG2, PKN3, CIAO1, SLC66A1, ABLIM1, C19orf48P, EPHA2, ZBED6, RAB4A, TRNP1,
CAPN12, PARD3, KDM3B, ANAPC2, ATXN7L3, IL17RE, SLC9A8, SLC67A1, TBCEL, GRTP1, ZBTB22, DENND1A, ARL6IP6, RTEL1-TNFRSF6B, SGK2, GTPBP6, SPPL2B, SHROOM1, BNIP3, NELFB, ZNRF3, ISYNA1, TPT1, CEP295NL, CRTC1,
CTIF, ATXN1, AGFG2, OAZ1, FAM120B, NAA50, SLC38A2, WDR20, MCRIP1, TELO2, SLC25A33, SCAF8, FCHSD2, AKAP17A, NFKBIA, SCARNA17, CHTF18, ARIH1, GNPTG, HNRNPF, TMEM141, SPAG9, ZSWIM1, SBNO2, GMDS,
PPARA, ATP6V0C, TVP23C-CDRT4, ARPC2, MIR17HG, ABCA1, NARF, TPT1-AS1, IP6K1, CTCF-DT, ROBO1, KCTD15, MIR3652, NACC2, GAA, BCL2L2, PFKL, LRP5L, PRIMPOL, MAP3K11, LINC01169, IMMP2L, APLP2, ST3GAL6, STX16-NPEPL1,
CHN2, CUL4A, ZNF219, SENP3-EIF4A1, ZNF581, SNHG14, INSIG2, SLC22A3, INF2, SLC27A4, WWP2, CHKA, SNRPE, HNRNPUL2-BSCL2, GPR137, C1orf159, FBXL19, MINK1, FAM168A, MIR1915HG, SLC26A1, MARCHF7, FLOT2, MROH1, ATN1,
TDP2, GRK5, PCSK9, AGPAT3, UCKL1, GLUD1, APOL2, CCT6A3P, DCDC2, BAX, LTB4R2, GDPD5, DYM, ACTG1, GABPB1-IT1, ACVR1B, UGP2, MED16, SPTSSA, TOM1, GPX4, TGFBR3, NPEPL1, RASA2, LINC00963,
DHCR24, KRT8, LCAT, RUSC1, UBE2E3, RFLNA, ITGB1, OGDH, PIP5K1A, HECTD4, WDR33, ENO2, SH3PXD2A, POU2AF3, HS3ST3B1, ZNF587, TNPO2, RALGPS2, TPD52, PAK2, STIP1, TOX4, ZFYVE19, UBE2K, ATXN2,
CREB1, ALKBH6, ANKRD18A, PTBP1, VIL1, SUGP2, CAP2, NKD1, EED, CEP192, ZNF512B, AHCYL1, ZFP90, BHMT2, ANPEP, RPS13, MNMIP1, XYLT2, STRN4, ZNF24, NPC1L1, RPL31, SMAD7, LINC01118, C19orf25,
PHF14, XBP1, HELZ, PITPNA, LGALS3BP, GTPBP3, BCAR1, NCOA6, TNRC18, RNU6-9, PPAN-P2RY11, BOK, SNRPN, UTRN, HNRNPL, TAOK1, SERPINH1, ASH1L, MEMO1, CCDC85C, STAG1, PDE6D, SRSF5, PRR14, AHNAK,
UBR3, DCAF5, NECAB3, HDLBP, YTHDF2, USF2, GRAMD1A, TMEM256, DYNLT2B, LEMD1, TEAD4, VAV2, TM7SF2, SMG7, POFUT3, FKBP8, DOT1L, NDUFAF6, MYL6, PURA, YY1-DT, TMEM63B, H2AZ1, NSD2, TTLL3,
LAMA5, SMAD9, WDR6, ARPC4, MIR4713HG, C1QTNF6, EFNA1, BAZ2A, SEPTIN2, PRMT5, F2, SEMA6B, PTCHD4, MACROD1, PPP6R1, RPS6KA3, CCHCR1, ABR, HNF1A, DOCK1, PAXIP1, TAF1D, ARAP1, POLR1A, NIT1,
SCMH1, UBE2V1, ZNF337, EHBP1, TBC1D14, WAC, DTNBP1, XPO1, PHF23, PGAP6, EDC4, LRRC8D, SEMA7A, MAN1A1, KIAA0930, ATOSA, GPC3, RPS10-NUDT3, FOXK1, LRP1, CBX4, ASAP2, PGRMC2, ZDHHC14, RNASE4,
DPP9, JARID2, CCNY, FBXO17, NFIA, RREB1, NAA60, MIRLET7A1HG, SHTN1, NDUFA11, NR2F1, UBA2, CHMP4B, ZNF57, PTPA, TICRR, JPT2, STK40, SLC5A9, SOX9, CDC42SE2, MPC1, CRIP2, FGFRL1, BDH1,
OLA1, DDX56, SLC19A1, TFEB, SAMD4A, LAMTOR4, ZNF263, TENT4B, MGAT4B, PEX5, STAG3L5P-PVRIG2P-PILRB, CSNK1G1, FADS2, ANO7, INS-IGF2, JADE2, GREB1, OSBPL10, LASP1, TMEM18, KCNIP2, ERCC2, RAP1A, RRM2, TUBGCP3,
SEPTIN9, CD99, TAF4, HAPSTR1, RAB12, CYBA, EIF4E, ZFAS1, ALOX12P2, CLTC, CTDSPL, SHANK3, FARP1, HNRNPA3, VEGFA, KLHL23, SPOPL, ARHGAP18, TNFRSF12A, MATN3, HNRNPUL2, GNB1L, PCGF3-AS1, SUN1, SUN2,
ERGIC3, PPM1A, AP3B1, ERBB3, NSUN2, SAFB, ZFPM1, PRPF40B, GPR35, SMO, ZNF644, RBM14, NCOA3, TRAM2, ASTN2, ESRRA, FRMD3, DNAJC7, SELENOO, IGDCC3, UNC50, CSRNP2, ZNF428, SSBP4, AFDN,
SH3TC1, PPP2CB, LRRC41, RBFOX2, SLC12A7, BCR, SH3YL1, ATAD3B, TAFA5, HNRNPDL, KIAA1217, ZBTB18, PSME4, NUP153, ZCCHC7, FOXRED1, FLNA, PNPLA3, MTF2, TUBGCP6, CSNK2A1, RER1, MBTD1, SMG6, DESI1,
RCOR3, EPS8L3, TSPAN4, GRIPAP1, UBC, ZNF444, SACK1G, WWP1, AP3D1, HS6ST1, CTSA, TECR, SH3D19, UBP1, SURF1, GRK6, HIGD1A, HS1BP3, FTCD, PKM, DZIP1, AFG3L1P, EIF3B, POLE, CHD7,
MYPOP, R3HDM2, SNORD88B, BRI3, PDCD4-AS1, ITGB5, KDELR2, RGS12, ZNRF3-IT1, RPS24, ARFGAP1, HAUS6, RIN3, EIF6, INPP5E, ITIH3, FCGRT, BSG, SYN3, GPT2, HEXIM2-AS1, REV1, CLK2, LRRC47, TRIM47,
SPIDR, IGF1R, RABEP1, STRBP, INSR, WWC2, MAP4K3, AHCTF1, NCK2, TCEA3, TRIM25, PEG3, TGIF2-RAB5IF, FN3K, CAMTA1, MAGI1, ANKRD17, GPBP1, LINC01770, EIPR1, CDON, TGIF2, TRMU, SEMA4C, PCF11,
PTPRF, DLG1, PIEZO1, AHSA2P, BRD2, BCL6, DNAJC5, RAD23B, RABL6, KDM5B, CNNM2, KCNQ1OT1, AMDHD2, GABPB1, LPCAT1, C11orf24, PRKCZ, GSE1, SLC7A1, SREBF2, AJUBA, MFSD12, SRPK2, C5orf15, LPP,
PLXNB2, CLEC16A, STAT6, FAM222B, HSP90AB1, HEXIM1, PRICKLE4, TRAPPC9, FOXP1, STAU2, PRRC2B, ATP13A3, XPOT, PDCD6, TARBP1, TJP2, SPRY4, QTRT1, DYNLL1, RANBP1, AEBP2, ASPHD1, AP1S1, NOL4L, DHX8,
ACAP3, NEU4, PABPC1L, TNKS, LIN54, FUS, KLHL22, IFNGR2, FDFT1, C2orf72, MCM3AP-AS1, ARFGEF2, SAMD5, TIMP2, GTPBP2, ZNF627, GNG7, GMDS-DT, LIG1, ARRB2, FASTK, PUM1, SMCO4, UBE2D3, TMEM37,
PGS1, RNASET2, AGXT, PDE4D, PUM2, RBX1, SKI, ATXN2L, PCED1A, PPFIA1, FLOT1, POLR2H, RTEL1, RNF220, TBCD, XPO6, HIPK1, PKNOX1, AGK, BTBD7, C1GALT1, SLC6A8, NPHP4, HLF, ESPN,
MIR210HG, PFN1, ELL2, GOSR2, CADM4, FOXP4, KAT6A, ACSL3, ABHD14B, F7, TRAF2, ZNF316, FOXN3, SUZ12P1, MOSMO, LAMP1, COPB1, NUMB, CSNK1D, PTK2, MAPK3, CNOT1, DAZAP1, SLC2A9, DHRS3,
UBR5, COASY, PTTG1IP, KIAA0753, FTX, NCOA4, ACSL4, USP54, TULP4, CYP4V2, SLC26A6, RANBP3, CALM3, ZC3H11A, TET3, ANKRD28, PRR3, MAEA, ANKRD20A5P, DIP2C, ANKRD40, SYNJ2, DQX1, SLC7A6, MCM7,
ACTB, BPTF, ZNF529-AS1, UBB, TRIM56, CREBBP, LMNB2, PPP2R2D, HPN, TDRP, TNFRSF19, DENND4B, ERMP1, NPM1, PACSIN2, ANP32A, ZBTB7B, ARHGEF2, LINC00261, GPC6, SERTAD2, TMEM181, ZFP91-CNTF, TTF1, SEC62,
TEN1-CDK3, SARDH, ZHX2, JADE3, MPV17L, TNS1, TRIP10, MAFG, STK25, ABCF2-H2BK1, WNK4, RNF213, SACK1H, ORMDL1, HIRA, KALRN, PKP4, ROCK2, MPST, MSL1, RFNG, SLC13A5, DCP1B, MEF2A, UBXN7,
MAVS, ZMIZ1, CHST13, GPATCH8, RTL10, SON, MARS1, ZNF692, DCUN1D3, CDC16, PKD1P6-NPIPP1, TFG, ZNF514, MAP4K4, COX20, ING5, CALM2, HDAC4, CRYBB2P1, SIRT5, CASC3, PIGU, ARHGAP5, PNPLA2, PSMC4,
PANK4, ZC3H3, IMPA2, PDPR2P, TRIB3, ZFYVE9, GARRE1, EEFSEC, SAP130, PPM1H, TTYH3, NUDCD3, ITCH, ZIM2, SETD5, FAM193B, COMT, SMAD3, CAMKK2, TSLIG3B, CREB3L2, IGF2BP2, PPP1R3E, NOP53, ZSWIM9,
SCARB1, ITPR2, SPRED2, CNNM4, IGSF1, SIX5, ZBTB44, STAU1, MATCAP1, SRSF6, U2AF2, ATXN10, ITGB1BP1, SUPT5H, SLCO4A1, SEC16A, CUX1, MGAT4A, EXT1, ARHGDIA, NT5DC2, NXF1, NFATC3, E2F3, ZBTB40,
SLC25A15, ABI2, CXADR, PPARG, TBCEL-TECTA, SPG7, GNAS, SS18L1, NUCKS1, UBTD2, ZC3H14, FAM3B, WTAP, ZNF787, KDM3A, NLGN2, SLC29A4, PIP4K2B, APOB, TM9SF1, RAB11FIP3, RAC3, TRIM24, SHB, HUWE1,
LSM14B, P2RY11, NFRKB, XXYLT1, SEC23A-AS1, VPS54, CALM1, ANXA4, HS2ST1, LRMDA, PLCB1, TMEM98, DDX5, CRIM1, WNK2, CNKSR3, SLC66A2, PSAT1, SLC25A36, SPPL3, LZTS2, EZH2, RING1, LONP1, ELOC,
FGFR4, MIR210, CANT1, SEMA3B, HEMK1, ERI2, EOLA2-DT, UICLM, LRRC27, LENG8, MSH6, MCEE, FNDC3B, RHPN2, MGST1, SNURF, SATB2, LINC00106, KLHDC10, BRIP1, GPAA1, TUBB, CTNNB1, CYTH1, TTC3,
CCM2, EEF1D, PKDCC, SLC22A31, CERS4, NR5A1, ANO9, YWHAE, IER2, NEURL4, HBP1, CFLAR, ANAPC7, NPTN, GFPT1, CHLSN, CCDC183, CX3CL1, ABCC2, OSBPL2, ZBTB2, SINHCAF, HOXA3, TATDN2, PDXK,
CZIB, TRIM45, SERINC2, DPH7, RNA5SP387, ARF3, PRKCA, ZSCAN9, FAM169A, BMP4, TRIM11, SLC35D2, LMNB1, MST1, TFCP2, TRPC4AP, HCN3, PRR5, RPS23, DPY30, ZNF251, SBF2, ASMTL-AS1, INPPL1, NOTUM,
POGZ, MRPS2, ZNF362, PVALEF, TF, BZW1, EPN1, ZNF605, LENG8-AS1, SLC2A1, MATR3, ANKS1A, SMARCD2, SPRY1, RELN, FLNB, MICA, UBE2J2, NAP1L4, CHST15, CKS2, ZNF789, DDX39A, PPP6R2, TMEM242,
VEGFB, MAFK, INO80E, GATD1, TRAF4, GMPPA, FAM76B, LARP1, PBRM1, NCLN, NUS1, SLC5A6, NFE2L2, TCF7L2, PCMTD1, CABIN1, HJURP, ZSCAN5A, MVD, TXNDC5, CCDC88A, IRF3, SAMD4B, TOP6BL, MTSS1,
LUZP1, KIAA0232, PCNT, TSPEAR-AS1, RSPRY1, TMEM63A, PDIA5, RNF43, CAMSAP3, TP53, HERC4, SLC22A23, HIPK2, POLR3E, VPS13C, CD276, RHEB, CDK19, AFTPH, ATP11A, A2M, YY1AP1, SMARCD1, SLC39A10, DEDD,
SLC16A3, KPTN, NORAD, MZF1, ZNF580, PANK1, RILPL1, AKIRIN1, CENPB, CNBP, TCF25, TJAP1, SLC35H1, CTTN, SPTBN1, MANF, DDX3X, MBNL2, KRCC1, SLC38A3, SNRNP70, TCAF1, LTBP3, AFDN-DT, SELENON,
MCL1, CDHR2, NUDT3, UXS1, UBAP1, OARD1, HSP90B1, ZNF148, MUC20-OT1, NAPA, PLEC, KAT8, MTUS1, WDR43, DAGLB, DERPC, LINC00511, STX4, UVSSA, HMGA2, PCBP4, DNAAF9, ACIN1, CLMN, PPIA,
PTPN12, CIRBP, SAR1A, FUBP3, TBC1D22A, RBCK1, ELOVL2, SLC39A14, ZNF516, CNOT6, CHTF8, THRB, TNFRSF10B, SLC2A11, WSB2, CCNB1IP1, PEX26, CYB5B, SHANK2, PI4KA, SNTB1, HPCAL1, NAB1, PPP1CB, PLBD2,
D2HGDH, UBA1, MTG2, ERF, PCSK6, PPAN, CLTCL1, MLLT1, DVL1, HEXD, BRD4, HK2, PHPT1, NAP1L1, CTDSP1, ZBTB7A, CARHSP1, BPIFB2, MGST2, ARHGEF10L, ZNF133, FAM117A, TYK2, DPYSL2, ZNF407,
MORF4L1, RERE, ARL6IP4, ESYT2, TNS3, DUT, LAS1L, DENND4A, DRC4, SREBF1, WASH8P, DAB1, SRRM2, PFDN6, TPCN2, UNK, FDPS, DPH1, MAZ, DNAJB6, WDR82, OBSL1, IDH1, BCAN-AS2, CEP72,
ETS2, MTHFSD, BLACAT1, JADE1, GADD45A, ZNF775, TPM4, CPSF1, CD99P1, BAP1, ANKRD52, RPL5, DLC1, MOB3A, LRRC75B, MIF, SLC25A28, KPNB1-DT, IDI1, KHNYN, FANCA, SUPT4H1, KIZ, GOSR1, ZBTB1,
NECTIN3, VPS13B, ULK1, CHD1, RAI1, TSC2, HTT, EML4, KIFC1, SMAP2, MLXIPL, USP32, WDR73, SQSTM1, GNB1, CSDE1, SART1, AKT1, DEAF1, SPIN1, CDC73, FKBP2, USP22, ISY1-RAB43, ACSF3,
ZNF710, CDK17, TOB1, RPH3AL, DHX15, WDR59, CNN2, SRCIN1, FEM1C, TKT, CYB5R3, PRKRIP1, SQLE, RHOQ, CAPN1, WDR45B, ANG, SOCS5, VKORC1L1, SP5, UBE3A, SHC2, ATP2A2, MYC, TTC38,
KLC4, HNRNPU, PEDS1-UBE2V1, CCDC92, NCKAP1, TARDBP, SH3BP4, BANF1, PBX2, PLEKHA2, PTPRG, SRC, SYMPK, UHRF1, PRPF3, STK16, ALOXE3P1, SWAP70, SNAI3-AS1, BCS1L, ZNF331, PRMT1, CHD1-DT, UROC1, TMEM74B,
SUZ12, CARM1, TERF2, SLC38A10, MYLIP, STARD9, PROC, GPS1, SYNCRIP, SHLD2, PRIMA1, ECHDC2, MEPCE, ITIH2, KCMF1, CLOCK, VPS52, C16orf95, FRAS1, AGFG1, USP49, B4GALNT4, MAP4, ANKRD11, ZNF609,
CDK3, PTP4A1, BICRAL, TMEM214, MSI2, SERPINA5, EXOC3L4, ENTPD2, PAQR8, MBD3, LMAN2, STMN1, C1RL, ZMYM2, TMEM9, CXXC5, AJM1, HNRNPA1, RDH14, TBKBP1, RFX7, NPIPA1, CCDC47, FGFR3, ZNF629,
VPS9D1, ATRX, ZNF768, PLEKHA1, RBMS1, HNRNPUL1, SDR39U1, EGLN3, LMBR1, EIF4B, GALM, CAPRIN2, PPP1R9A, ADD1, NFE2L1, OMA1, PVT1, ETV4, RAN, HMGCS1, IER3, NR6A1, WBP2, YTHDC1, RAB7A,
ARPC4-TTLL3, VGLL4, HMGCR, CERK, DLEU1, KMT2E-AS1, RPS21, TRIM28, ARID3A, GOLGA3, GABRE, TSPAN14, MTSS2, SERPINF1, UBA52, ZFX, SLC27A5, CCNYL1, EPS8L2, ZNF664, NR2C2, PACS2, GOLGA2, BIRC6, CDIP1,
CTBP1, USP36, ARSB, TAP2, PRPF19, PROX1, PHLDA3, E2F1, MKLN1, ANKMY1, TLE5, RABGEF1, SEC24B, NEK6, FREM1, ZFP91, TRIOBP, CELF1, ERC1, OGA, RHBG, BCL2L1, CLSTN3, AMPD2, FOXK2,
SEC23A, NFIX, PLOD1, MAD1L1, BAHCC1, PIGZ, RPTOR, GNG4, PKD1P3, PLEKHA7, NUDT16L1, TBC1D8B, C1orf122, DEXI, RORA, TMEM129, MED15, TRRAP, STX16, USP10, RXRA, RAP1GAP, SMAD3-DT, LLGL2, CEP164,
CFAP410, SNX9, AHCY, RPS12, NCAPG2, MIR4479, FAT1, CMIP, ARID1A, FAM171A1, RNF111, CYC1, TMEM14B, YWHAZ, NEDD4L, ILRUN, TRIP12, ZFP36L1, RASSF1, FBRSL1, CIC, ORMDL3, ACYP2, ABAT, TSGA10,
LYRM1, CDC42, EML6, BLOC1S5-TXNDC5, PPP4C, ZFC3H1, XRCC3, SETD1A, ARFGAP2, GPAM, SCARA3, INPP5D, NR2F6, ACLY, ANP32B, ZNF638, WWOX, TMEM256-PLSCR3, DDX17, CFAP20, PDCD6-AHRR, PHF3, ADH5, RPN2, MGAT1,
SPIRE2, MIR130AHG, RAB1A, E2F4, TRPV1, AMFR, PLAG1, STAT5B, DGKD, EEF1AKMT2, ALG12, TASOR2, DAP, PNRC1, REPIN1, CRTC2, PHF2, ALDH4A1, QSER1, LARP4, ATAD2, PPIG, DSG2, UBQLN4, JUN,
ST3GAL2, PLXNB1, KPNA4, TMEM161A, FBXW4, TAF1, NDST1, GIGYF1, MDM2, TVP23C, HDGF, SH2B1, USP3, MYL6B, GATAD2A, ITPA, SLC25A10, ST20, LINC00205, SRPK1, RAB17, PCGF3, C20orf204, SLC75A1, FOXO1,
AOPEP, DPY19L4, AXIN2, TRABD, SMG1P3, NHERF1, HNF4A, SPESP1, UBE4B, DUSP9, YTHDF3, ASGR1, POLR2E, LARP4B, LUC7L, ZNF276, SUMO1, SPATS2, OAF, FBH1, PRELID3A, FARS2, CDK5RAP1, CAMK2N1, ZFAND6,
NUBPL, SLC2A14, ADCY6, SMYD2, TMEM184A, PHF10, ITGA2, LINC02878, INTS6, CTDSP2, FLVCR1, TNFRSF1A, FMC1-LUC7L2, FGFBP3

RNA-binding protein and cell line: GTF2F1 HepG2
